microRNA set: embryonic brain development (GO:1990403)
Species: Rattus norvegicus
Database: miEAA, GO Annotations indirect mature

microRNAs (1):
rno-miR-200a-3p
